Organism: Homo sapiens
Source: Human Reference Atlas ASCT+B tables
Organ: eye
References: PMID:32280188

Protein markers (1):
GFAP

Cell type: glial cell, eye
Located in: optic nerve; scleral lamina cribrosa; foveola of retina
